Organism: Homo sapiens
Source: Probes & Drugs

Targets (5):
- BRAF (B-Raf proto-oncogene, serine/threonine kinase): biochemical pActivity 8.85; cellular pActivity 8.18
- KDR (kinase insert domain receptor): biochemical pActivity 6.0
- LCK (LCK proto-oncogene, Src family tyrosine kinase): biochemical pActivity 7.08
- RAF1 (Raf-1 proto-oncogene, serine/threonine kinase): biochemical pActivity 9.52
- TEK (TEK receptor tyrosine kinase): biochemical pActivity 6.92

Compound: Raf inhibitor 1
